# extrinsic ocular pre-muscle mass

Organism: Mus musculus
Source: Alliance of Genome Resources curated wild-type expression
Aspect: anatomical structure

Genes expressed here (17):
- Acta2 (actin alpha 2, smooth muscle, aorta): (TS20, immunohistochemistry) PMID:33905720
- Arnt (aryl hydrocarbon receptor nuclear translocator): (TS21, immunohistochemistry) PMID:8589438
- Eya2 (EYA transcriptional coactivator and phosphatase 2): (TS20, knock-in reporter) PMID:33715274
- Fus (fused in sarcoma): (TS21, RNA in situ) PMID:12950080
- Mir128-2 (microRNA 128-2): (TS20, RNA in situ) PMID:27471470
- Mir133b (microRNA 133b): (TS20, RNA in situ) PMID:27471470
- Mir206 (microRNA 206): (TS20, RNA in situ) PMID:27471470
- Mir666 (microRNA 666): (TS20, RNA in situ) PMID:27471470
- Msc (musculin): (TS20, RNA in situ) PMID:19198652
- Myf5 (myogenic factor 5): (TS20, knock-in reporter) PMID:8575308
- Myod1 (myogenic differentiation 1): (TS20, RNA in situ) PMID:19198652
- Nes (nestin): (TS20, immunohistochemistry) PMID:29445893; (TS20, RNA in situ) PMID:29445893
- Pitx2 (paired-like homeodomain transcription factor 2): (TS20, RNA in situ) PMID:18367164; (TS20, immunohistochemistry) PMID:33905720; 4 more
- Sox8 (SRY (sex determining region Y)-box 8): (TS20, knock-in reporter) PMID:19638316
- Synpo2l (synaptopodin 2-like): (TS20, immunohistochemistry) PMID:21948713
- Tmem26 (transmembrane protein 26): (TS21, RNA in situ) PMID:21980401; (TS20, RNA in situ) PMID:21980401
- Yap1 (yes-associated protein 1): (TS21, immunohistochemistry) PMID:27616714

Identifier: EMAPA:17845
Parent terms: part of eye
